Disease: autosomal recessive nonsyndromic deafness 77
Species: Mus musculus
Database: Alliance of Genome Resources disease annotations
Description: An autosomal recessive nonsyndromic deafness that is characterized by postlingual onset with moderate to profound, progressive hearing loss and has material basis in mutation in the LOXHD1 gene on chromosome 18q21.
Identifier: DOID:0110525
Synonyms: autosomal recessive deafness 77; autosomal recessive deafness type 77; AUTOSOMAL RECESSIVE NONSYNDROMIC HEARING LOSS 77; DFNB77
Parent terms: is a autosomal recessive nonsyndromic deafness
Evidence codes: IEA electronic annotation

Associated genes (1):
- Loxhd1 (lipoxygenase homology domains 1): implicated via orthology, IEA based on LOXHD1 (Hsa)
